Disease: Fanconi renotubular syndrome 4
Species: Mus musculus
Database: Alliance of Genome Resources disease annotations
Description: A Fanconi syndrome that has material basis in heterozygous mutation in the HNF4A gene on chromosome 20q13.
Identifier: DOID:0080760
Synonyms: Fanconi Renotubular Syndrome 4 with Maturity-Onset Diabetes of the Young; FRTS4; FRTS4 with MOD; FRTS4 with MODY
Parent terms: is a maturity-onset diabetes of the young; is a autosomal dominant disease; is a Fanconi syndrome
Evidence codes: IEA electronic annotation

Associated genes (1):
- Hnf4a (hepatic nuclear factor 4, alpha): implicated via orthology, IEA based on HNF4A (Hsa)
